Organism: Homo sapiens
Source: Enrichr library Jensen DISEASES
Set type: genes associated with a disease
Resource: http://diseases.jensenlab.org/

Genes (23):
SMAD3 CDH1 HPS6 LPAR1 TGFBR1 PDGFA NOX4 TERT FAM111B HPS5 SERPINH1 SMAD7 HPS4 CCN2 PHEX TERC TINF2 HGF AP3B1 SMAD2 CXCL12 TGFB3 HPS3

Set: Pulmonary fibrosis
